Organism: Homo sapiens
Source: miEAA, GO Annotations indirect mature

microRNAs (92):
hsa-miR-490-5p hsa-miR-548f-3p hsa-miR-224-3p hsa-miR-944 hsa-miR-5584-5p hsa-miR-532-3p hsa-miR-6073 hsa-miR-548a-3p hsa-miR-20a-5p hsa-miR-545-5p hsa-miR-196a-5p hsa-let-7a-2-3p hsa-miR-143-3p hsa-miR-19a-3p hsa-miR-1276 hsa-miR-3132 hsa-miR-520c-3p hsa-miR-23a-5p hsa-miR-222-3p hsa-miR-197-5p hsa-miR-500a-5p hsa-miR-15a-5p hsa-miR-328-3p hsa-miR-5582-3p hsa-miR-7111-3p
hsa-miR-15b-5p hsa-miR-3120-3p hsa-miR-497-5p hsa-let-7g-3p hsa-miR-548az-3p hsa-miR-3908 hsa-miR-4709-3p hsa-miR-484 hsa-miR-6864-3p hsa-miR-4495 hsa-miR-4311 hsa-miR-297 hsa-miR-144-3p hsa-miR-335-5p hsa-miR-4484 hsa-miR-130a-3p hsa-miR-6504-3p hsa-let-7a-5p hsa-miR-3646 hsa-miR-5011-5p hsa-miR-1229-5p hsa-miR-302d-5p hsa-let-7d-5p hsa-miR-551b-5p hsa-miR-3688-3p
hsa-miR-3672 hsa-miR-6881-3p hsa-miR-522-3p hsa-miR-298 hsa-miR-3924 hsa-miR-101-3p hsa-miR-3662 hsa-miR-146a-5p hsa-miR-4698 hsa-miR-6502-3p hsa-miR-5696 hsa-miR-302b-5p hsa-miR-670-3p hsa-miR-17-5p hsa-miR-190a-3p hsa-miR-16-5p hsa-miR-4786-5p hsa-miR-106a-5p hsa-miR-3606-5p hsa-miR-424-3p hsa-miR-101-5p hsa-miR-19b-3p hsa-miR-3620-3p hsa-miR-5093 hsa-miR-106b-5p
hsa-miR-548ad-3p hsa-miR-548ar-3p hsa-miR-455-3p hsa-miR-548e-3p hsa-miR-579-3p hsa-miR-424-5p hsa-miR-423-3p hsa-miR-1260b hsa-miR-6838-5p hsa-miR-567 hsa-miR-6780a-3p hsa-miR-195-5p hsa-miR-664b-3p hsa-miR-154-5p hsa-miR-105-5p hsa-miR-1238-3p hsa-miR-583

microRNA set: microglia development (GO:0014005)
